rna processing
Homo sapiens, Harmonizome dataset GO Biological Process Annotations 2015

Any process involved in the conversion of one or more primary RNA transcripts into one or more mature RNA molecules. (Gene Ontology, GO_0006396)

Link: http://amigo.geneontology.org/amigo/term/GO:0006396
Set type: biological process

Genes (493):
A1CF, ACIN1, ADAD1, ADAD2, ADAR, ADARB1, ADARB2, ADAT1, AFF2, AGGF1, AGO1, AGO2, AGO3, AGO4, AHCYL1, AICDA, AKAP17A, ALKBH5, ALYREF, APLP1, APOBEC1, APOBEC2, APOBEC4, APP, AQR,
ARL6IP4, ATXN1, BCAS2, BICD1, BRDT, BUD13, BUD31, C1QBP, CACTIN, CASC3, CCAR1, CCAR2, CCNH, CCNL1, CCNL2, CD2BP2, CDC40, CDC5L, CDC73, CDK12, CDK13, CDK7, CELF1, CELF2, CELF3,
CELF4, CELF5, CELF6, CHERP, CIRSR, CLASRP, CLP1, CMTR1, CMTR2, CNOT1, CNOT10, CNOT11, CNOT12, CNOT2, CNOT3, CNOT4, CNOT6, CNOT6L, CNOT7, CNOT8, CNOT9, CPEB1, CPSF1, CPSF2, CPSF3,
CPSF4, CPSF6, CPSF7, CRNKL1, CSDC2, CSTF1, CSTF2, CSTF2T, CSTF3, CTNNBL1, CWC15, CWC22, CWC27, DBR1, DCPS, DDX1, DDX17, DDX20, DDX23, DDX39A, DDX39B, DDX41, DDX46, DDX47, DDX5,
DDX54, DEDD2, DHX15, DHX16, DHX29, DHX30, DHX32, DHX33, DHX34, DHX35, DHX36, DHX37, DHX38, DHX40, DHX57, DHX8, DHX9, DICER1, DKC1, DNAJC8, DQX1, DUSP11, EFTUD2, EIF4A1, EIF4A2,
EIF4A3, EIF4B, EIF4E, EIF4G1, ELAC1, ELAC2, ELAVL4, ERCC2, ERCC3, ERI1, ERI3, ERN1, ERN2, ESRP1, ESRP2, ESS2, EXOSC10, EXOSC2, EXOSC3, FBL, FIP1L1, FRG1, FUS, GEMIN2, GEMIN5,
GEMIN6, GEMIN7, GPATCH1, GRSF1, GTF2F1, GTF2F2, GTF2H1, GTF2H3, GTF2H4, H2AB1, HELB, HNRNPA0, HNRNPA1, HNRNPA1L2, HNRNPA2B1, HNRNPA3, HNRNPC, HNRNPD, HNRNPF, HNRNPH1, HNRNPH2, HNRNPH3, HNRNPK, HNRNPL, HNRNPLL,
HNRNPM, HNRNPR, HNRNPU, HNRNPUL1, HSPA8, INTS1, IVNS1ABP, IWS1, JMJD6, KHDRBS1, KHSRP, KIN, LARP6, LARP7, LEO1, LGALS3, LIN28A, LIN28B, LSM1, LSM10, LSM11, LSM2, LSM3, LSM4, LSM5,
LSM6, LSM7, LSM8, LUC7L3, M1AP, MAGOH, MAGOHB, MBNL1, MBNL2, MBNL3, METTL3, MLH1, MNAT1, MOV10, MPHOSPH10, MRM1, MRM3, MRPL44, MTO1, MTPAP, MTREX, NCBP1, NCBP2, NOCT, NOL3,
NONO, NOP14, NOVA1, NSRP1, NUDT21, NUFIP1, PABPC1, PABPC1L, PABPC4, PABPN1, PAF1, PAIP1, PAN2, PAN3, PAPOLA, PAPOLB, PAPOLG, PARN, PCBP1, PCBP2, PCF11, PDCD11, PDCD7, PDE12, PHF5A,
PHRF1, PIWIL2, PLRG1, PNN, PNPT1, POLR2A, POLR2B, POLR2C, POLR2D, POLR2E, POLR2F, POLR2G, POLR2H, POLR2I, POLR2J, POLR2K, POLR2L, POP1, POP4, PPARGC1A, PPIE, PPIG, PPIH, PPIL1, PPIL3,
PPP1R8, PPP1R9B, PPP2CA, PPP2R1A, PPP4R2, PPWD1, PQBP1, PRKRA, PRP4K, PRPF18, PRPF19, PRPF3, PRPF31, PRPF38A, PRPF38B, PRPF39, PRPF4, PRPF40A, PRPF40B, PRPF6, PRPF8, PTBP1, PTBP3, PTCD1, PTCD2,
PUF60, QKI, RALY, RAMAC, RBFOX1, RBFOX2, RBFOX3, RBM10, RBM11, RBM15B, RBM17, RBM20, RBM22, RBM23, RBM25, RBM26, RBM27, RBM28, RBM3, RBM38, RBM39, RBM4, RBM4B, RBM5, RBM6,
RBM8A, RBMS1, RBMS2, RBMX, RBMY1A1, RBMY1B, RBMY1D, RBMY1E, RBPMS, RCL1, RNASE4, RNASEL, RNGTT, RNMT, RNPC3, RNPS1, RP9, RPS21, RPSA, RRAGC, RSRC1, RTCA, RTCB, RTRAF, SAP18,
SART1, SART3, SCAF1, SCAF11, SCAF8, SETX, SF1, SF3A1, SF3A2, SF3A3, SF3B1, SF3B2, SF3B3, SF3B4, SF3B5, SF3B6, SFPQ, SFSWAP, SLBP, SLU7, SMC1A, SMNDC1, SNIP1, SNRNP200, SNRNP25,
SNRNP27, SNRNP35, SNRNP40, SNRNP48, SNRNP70, SNRPA, SNRPA1, SNRPB, SNRPB2, SNRPC, SNRPD1, SNRPD2, SNRPD3, SNRPE, SNRPF, SNRPG, SNRPN, SNU13, SNW1, SON, SREK1, SREK1IP1, SRPK1, SRPK2, SRRM1,
SRRM2, SRRM4, SRSF1, SRSF10, SRSF11, SRSF2, SRSF3, SRSF4, SRSF5, SRSF6, SRSF7, SRSF8, SRSF9, SSB, SSU72, SUGP1, SUGP2, SUPT5H, SUPT6H, SUPV3L1, SYF2, SYMPK, SYNCRIP, TARBP1, TARBP2,
TARDBP, TDRD9, TENT2, TENT4B, TERT, TFIP11, TGS1, THOC1, THOC2, THOC3, THOC5, THOC6, THOC7, THRAP3, TRA2A, TRA2B, TRMT10C, TRMT2A, TRMT2B, TRMT61B, TRNT1, TRPT1, TRUB1, TRUB2, TSEN15,
TSEN2, TSEN34, TSEN54, TSLIG1, TTF2, TUT1, TUT4, TUT7, TXNL4A, U2AF1L4, U2AF2, U2SURP, UBL5, UPF3B, USB1, USP39, USP49, UTP20, UTP6, VIRMA, WBP11, WBP4, WDHD1, WDR33, WDR83,
WT1, WTAP, XAB2, XRN2, YBX1, YTHDC2, ZC3H3, ZCCHC8, ZCRB1, ZFC3H1, ZFP36, ZMAT5, ZNF326, ZNF473, ZNF638, ZPR1, ZRANB2, ZRSR2
